indane-5-sulfonamide
Homo sapiens, Probes & Drugs

Targets (5):
- CA2 (carbonic anhydrase 2): inhibitor; biochemical pActivity 7.28
- CA14 (carbonic anhydrase 14): inhibitor; biochemical pActivity 8.19
- CA7 (carbonic anhydrase 7): biochemical pActivity 8.29
- CA1 (carbonic anhydrase 1): inhibitor; biochemical pActivity 6.67
- CA12 (carbonic anhydrase 12): inhibitor; biochemical pActivity 9.41
